response to reactive oxygen species (GO:0000302)
Homo sapiens, miEAA, GO Annotations indirect mature

microRNAs (165):
hsa-miR-3974, hsa-miR-6806-5p, hsa-miR-3609, hsa-miR-26b-5p, hsa-miR-548au-3p, hsa-miR-4487, hsa-miR-4457, hsa-miR-6890-3p, hsa-miR-6785-5p, hsa-miR-3668, hsa-miR-6755-5p, hsa-miR-4735-3p, hsa-miR-181b-5p, hsa-miR-22-3p, hsa-miR-199a-3p, hsa-miR-138-5p, hsa-miR-4638-5p, hsa-miR-329-5p, hsa-miR-7107-5p, hsa-miR-5582-3p, hsa-miR-6788-5p, hsa-miR-8079, hsa-miR-133b, hsa-let-7b-5p, hsa-miR-548am-3p,
hsa-miR-6807-3p, hsa-miR-1234-3p, hsa-miR-3128, hsa-miR-889-3p, hsa-miR-30b-3p, hsa-miR-4799-5p, hsa-miR-6893-5p, hsa-miR-1322, hsa-miR-20b-5p, hsa-miR-640, hsa-miR-17-5p, hsa-miR-1304-3p, hsa-miR-7977, hsa-miR-509-5p, hsa-miR-4662a-5p, hsa-miR-6511a-5p, hsa-miR-6808-5p, hsa-miR-1273h-5p, hsa-miR-1245a, hsa-miR-615-3p, hsa-miR-1307-3p, hsa-miR-6779-5p, hsa-miR-513b-5p, hsa-miR-548x-3p, hsa-miR-5692a,
hsa-miR-133a-3p, hsa-miR-6849-5p, hsa-miR-558, hsa-miR-34c-5p, hsa-miR-548ah-5p, hsa-miR-30b-5p, hsa-miR-21-5p, hsa-miR-107, hsa-miR-548ah-3p, hsa-miR-4655-5p, hsa-miR-3662, hsa-miR-33a-5p, hsa-miR-125b-2-3p, hsa-miR-4796-3p, hsa-miR-3121-3p, hsa-miR-155-5p, hsa-miR-331-3p, hsa-miR-4464, hsa-miR-548j-3p, hsa-miR-150-5p, hsa-miR-106a-3p, hsa-miR-576-3p, hsa-miR-34a-5p, hsa-miR-519d-3p, hsa-miR-30a-5p,
hsa-miR-30c-1-3p, hsa-miR-1908-5p, hsa-miR-450a-1-3p, hsa-miR-18a-3p, hsa-miR-4728-5p, hsa-miR-2682-5p, hsa-miR-186-3p, hsa-miR-424-5p, hsa-miR-548ae-3p, hsa-miR-34b-5p, hsa-miR-106b-3p, hsa-miR-199b-5p, hsa-miR-210-3p, hsa-miR-519c-3p, hsa-miR-142-5p, hsa-miR-513a-3p, hsa-miR-199a-5p, hsa-miR-18b-5p, hsa-miR-92a-3p, hsa-miR-494-3p, hsa-miR-935, hsa-miR-3689b-3p, hsa-miR-30c-2-3p, hsa-miR-4463, hsa-miR-200c-5p,
hsa-miR-548aj-3p, hsa-miR-153-5p, hsa-miR-6741-3p, hsa-miR-8055, hsa-miR-145-5p, hsa-miR-4470, hsa-miR-3122, hsa-miR-4499, hsa-miR-338-3p, hsa-miR-138-1-3p, hsa-miR-3074-3p, hsa-miR-3692-3p, hsa-miR-3160-3p, hsa-miR-382-3p, hsa-miR-18a-5p, hsa-miR-940, hsa-miR-6513-3p, hsa-miR-887-5p, hsa-miR-7106-5p, hsa-miR-6778-3p, hsa-miR-151a-3p, hsa-miR-433-3p, hsa-miR-93-5p, hsa-miR-5089-3p, hsa-miR-6815-3p,
hsa-miR-335-5p, hsa-miR-149-3p, hsa-miR-4284, hsa-miR-5094, hsa-miR-4282, hsa-miR-7150, hsa-miR-509-3-5p, hsa-miR-3913-5p, hsa-miR-4748, hsa-miR-6780a-5p, hsa-miR-624-3p, hsa-miR-6089, hsa-miR-299-5p, hsa-miR-4772-3p, hsa-miR-497-3p, hsa-miR-1910-3p, hsa-miR-383-3p, hsa-miR-20a-5p, hsa-miR-106b-5p, hsa-miR-27a-3p, hsa-miR-449a, hsa-miR-6513-5p, hsa-miR-5681b, hsa-miR-449c-5p, hsa-miR-186-5p,
hsa-miR-625-3p, hsa-miR-429, hsa-miR-548aq-3p, hsa-miR-106a-5p, hsa-miR-25-3p, hsa-miR-6883-5p, hsa-miR-589-3p, hsa-miR-449b-5p, hsa-miR-217-5p, hsa-miR-2115-5p, hsa-miR-3681-5p, hsa-miR-4418, hsa-miR-3689a-3p, hsa-miR-6799-5p, hsa-miR-3689c
